# AC087541.2

Organism: Mus musculus
Source: miEAA, NPInter mature

microRNAs (9):
mmu-miR-1298-5p mmu-miR-153-3p mmu-miR-192-5p mmu-miR-215-5p mmu-miR-378a-3p mmu-miR-500-3p mmu-miR-542-3p mmu-miR-6339 mmu-miR-758-3p
